microRNA set: GO0035631 cd40 receptor complex
Species: Mus musculus
Database: miEAA, miRWalk GO mature

microRNAs (8):
- mmu-miR-146a-5p
- mmu-miR-15a-5p
- mmu-miR-301b-3p
- mmu-miR-34b-5p
- mmu-miR-425-5p
- mmu-miR-541-5p
- mmu-miR-7b-5p
- mmu-miR-9-5p
